primary ovarian insufficiency 5
Homo sapiens, Alliance of Genome Resources disease annotations

A primary ovarian insufficiency that has material basis in heterozygous mutation in the NOBOX gene on chromosome 7q35.

Identifier: DOID:0080862
Synonyms: NOBOX-RELATED CONDITION; POF5; premature ovarian failure 5
Parent terms: is a autosomal dominant disease; is a primary ovarian insufficiency
Evidence codes: IAGP association of genotype and phenotype

Associated genes (1):
- NOBOX (NOBOX oogenesis homeobox): implicated, IAGP
